Organism: Homo sapiens
Source: ChEA3 tissue library, brain
Content: genes co-expressed with the factor in samples of this tissue

Co-expressed genes (300):
AL034550.1, CNGA4, IL4, CPO, PPP2R5B, FAM131B, AC009238.6, GDI1, CLSTN3, TMEM151B, MAPK8IP3, GNB1, DLG4, SPTBN2, GRK2, KIF1A, NYAP1, KLC2, RUSC2, PDZD4, CTB-161J7.2, CLSTN1, PIP4K2B, ATP1A3, ATN1,
SBF1, BRSK1, DAB2IP, MINK1, GGT7, NRXN2, SCAMP5, CLIP2, PIP5K1C, EEF1A2, ATP2A2, MADD, ATXN7L3, CEP170B, ABCA3, SREBF2, FKBP8, FBXO41, THRA, ATP1A1, STXBP1, DIRAS1, PPFIA3, RUSF1, MTCL2,
ADD1, APBB1, CTIF, ZC3H7B, NISCH, SEPTIN3, LMTK3, CNTNAP1, PRRC2A, ADGRB2, CIC, EVI5L, MPRIP, CPLX2, GABBR1, TTBK1, SUN2, DCTN1, DNAJC5, MEGF8, SLC8A2, MCF2L, NCS1, ACAP3, SPOCK2,
JPH4, OR7A10, ADAM11, MTSS2, RIMS4, ANAPC2, PPP1R9B, CD99L2, PTPA, ENO2, UNC5A, SEPTIN5, ADGRL1, SCRT1, KIFC2, SYNGR1, ABLIM3, ARHGEF25, NDRG4, MAPT, MAP3K10, PI4KA, PSAP, RIMS3, STX1B,
RP5-1187M17.10, GNAO1, GRIK5, GPR162, SV2A, TOM1L2, L1CAM, SLC12A5, MAP4, KCNC3, TMEM63C, SPTAN1, MEF2D, SLC6A17, IQSEC3, MGAT3, NDFIP1, TLE5, MAPK8IP1, HK1, BSN, GRINA, ANXA6, DNM1, KIAA0513,
KCNJ9, TAOK2, SCRN1, JPH3, IQSEC2, LRTM2, ABTB1, NMNAT2, NCDN, RAP1GAP2, AP2B1, SNAP91, TSSK5P, IRF2BP1, PKD1, IGSF8, TMCC2, DNAJB2, IQSEC1, CADM4, SLC22A17, SCAF1, SHANK1, SH3GL2, CAMTA2,
PHYHIP, TNPO2, LYNX1, APLP1, GIT1, PRRT2, HDAC5, AC255361.1, FAIM2, GAS7, MLLT6, ARF3, KIF3C, CBX7, FAM168A, NLGN2, ARHGAP23, APP, GRAMD1B, SYP, KNDC1, ATP6V1G2, NPTX1, CALM3, IGKV2-28,
HCN2, NFIX, KCNK1, CACNG7, CALCOCO1, PPFIA4, TESK1, CAMKK2, CRY2, HECTD4, KCNQ2, ZER1, PACSIN1, ABR, RAB6B, KLHDC3, DKK3, GOLGA7B, TNXB, CADM3, TPPP, ARHGEF2, GABARAPL1, SRCIN1, HTR5A,
LRP1, DMTN, ZBTB4, KRT86, MAPK8IP2, PKD1P1, ADCY1, MAPRE3, CPE, GSK3A, PPP2R2C, APBA1, USP5, KLC1, DOC2B, ANKH, TUBB4A, MAST1, CRTC1, NPTXR, OPN4, CHGB, SAMD14, NEURL4, RTN1,
PCDH1, C14orf132, GNAS, GABRD, FAM219A, PLPPR2, B3GAT1, SLC6A1, CELSR3, SIRPA, USP20, TMEM59L, SPOCK1, STMN3, RASGRF1, MGRN1, PITPNM1, GAS2L2, JADE2, TOLLIP, PSD, PEA15, COBL, ABHD8, ASPNAT,
SNPH, YPEL4, SPTB, CDC42BPB, MAN2A2, APC2, DIRAS2, MTCH1, AJM1, SFXN3, PTK2B, RAB3A, SLC6A7, LHFPL4, ABCA2, UNC13A, KCTD2, ATP2B2, SYT13, EPB41L1, PITPNM3, PRKCE, HR, KLF9, NUMA1,
INTS1, HPCAL4, CLIP3, CDH22, DGKZ, PRR12, PSD2, AP2M1, SYT7, PPP3R1, RNF112, NXPH3, RAB11FIP4, NEURL1, KIF5A, TEF, AGAP3, ELFN2, KCNAB2, MICAL2, CDK5R1, CELSR2, GRIN1, TRIM3, CLCN4

Transcription factor: HSFX1 (heat shock transcription factor family, X-linked 1)
